Organism: Homo sapiens
Source: Harmonizome dataset COMPARTMENTS Text-mining Protein Localization Evidence Scores
Set type: cellular component
Association: protein-cellular component associations from automated text-mining of biomedical literature
Measurement: association by text-mining

Genes (67):
DCLK3, CDC14A, FBXW7, KEL, CDC34, HAND1, BRSK2, PPP3R1, CDC14B, CLTB, GREM2, CDK1, SELPLG, CDC20, NIM1K, CDC6, RIC3, BEST1, GSTZ1, PDXP, BCO1, HERC2, POMGNT1, GPR15, PIM1,
UBE2H, ATR, REM1, C19orf48P, PLK1, IGBP1, FLI1, CAPN1, MCM5, S100G, NRL, OXT, TCN2, C1R, LRBA, BCL3, FGR, DBF4, SEPTIN5, MOGS, WEE1, RANBP1, CHKA, F2, PTPA,
TRIM37, LIG3, CDT1, DYRK1A, PPT1, NME1-NME2, HK2, CD1D, ITGA2, SPTA1, ESPL1, FXN, GGT2P, AKAP13, ABCC2, MMUT, PIK3C2A

Set: complex laminated body
A cytoplasmic inclusion body found in some lateral geniculate neurons and composed of sheets of tubules (25 nm in diameter) separated by dense material (about 75 nm wide), which together with the tubules whorl give a structure resembling a fingerprint. (Gene Ontology, GO_1990012)
